Organism: Homo sapiens
Source: Harmonizome
Phenotype-causing gene mutations of human phenotypes from disease knowledgebases

multiple gastric polyps: APC, BMPR1A, SMAD4, TREX1
large intestinal polyposis: APC, AXIN2, BMPR1A, MUTYH
  The presence of multiple polyps in the large intestine. (Human Phenotype Ontology, HP_0030255)
diffuse cerebral sclerosis: AIMP1
absent proximal finger flexion creases: TBX15
  Absence of the proximal interphalangeal flexion creases of the fingers. (Human Phenotype Ontology, HP_0006077)
autonomic dysregulation: EDNRB, SOX10
  An abnormality of the regulation of the autonomic nervous system. (Human Phenotype Ontology, HP_0002271)
absent/hypoplastic coccyx: FUCA1
delayed peripheral myelination: ASXL1
  Delayed myelination in the peripheral nervous system. (Human Phenotype Ontology, HP_0011401)
aplasia/hypoplasia involving the musculature of the extremities: LMX1B, RBM8A, SALL4
coat hanger sign of ribs: FLNA
  An abnormal morphology of the ribs consisting of shorted, abnormally curved ribs. On posteroanterior chest radiography, the ribs show a curvature resembling that of a coat hanger (clothes hanger). (Human Phenotype Ontology, HP_0006665)
ectopia of the spleen: ACVR2B
  An abnormal (non-anatomic) location of the spleen. (Human Phenotype Ontology, HP_0010452)
effort-induced polymorphic ventricular tachycardias: RYR2
hypoplasia of the calcaneus: HDAC6
  Underdevelopment of the heel bone. (Human Phenotype Ontology, HP_0012789)
immunoglobulin igg2 deficiency: ATM, EPG5
  A reduction in immunoglobulin levels of the IgG2 subclass. (Human Phenotype Ontology, HP_0008348)
impaired reabsorption of chloride: CLCNKB
retinal arteriolar constriction: BEST1, PRPF3
  Decreased retinal arteriolar diameters, which may decrease blood flow and slow oxygen delivery to regions of the retina. (Human Phenotype Ontology, HP_0008043)
lower limb hypertonia: ATRX, KDM5C, LBR
hydropic placenta: LMNA, ZMPSTE24
  An abnormality of the placenta in which there are numerous cystic spaces within the placenta as well as placental enlargement. (Human Phenotype Ontology, HP_0011414)
single ventricle: NSDHL, STRA6
ventricular escape rhythms: SCN5A
persistent pupillary membrane: ADAMTSL4, ATOH7, POMT2
  The presence of remnants of a fetal membrane that persist as strands of tissue crossing the pupil. (Human Phenotype Ontology, HP_0009917)
congenital microcephaly: PHGDH, RBBP8
  Microcephaly (HP:0000252) that is present already at the time of birth. (Human Phenotype Ontology, HP_0011451)
hypoplastic frontal sinuses: AGA, ALX3, RUNX2, TRIM37
  Underdevelopment of frontal sinus. (Human Phenotype Ontology, HP_0002738)
finger joint hyperextensibility: FGD1
dorsal column degeneration: ATXN1
enlarged epiphysis of the proximal phalanx of the 3rd finger: GDF5
  Abnormally large size of the epiphysis located at the proximal end of the proximal phalanx of the 3rd finger with respect to age-dependent norms. (Human Phenotype Ontology, HP_0009349)
contracture of the proximal interphalangeal joint of the 5th finger: HOXD13, LIFR
  Proximal interphalangeal (PIP) flexion deformity of the little finger. That is, the PIP joint of a little finger is bent (flexed) and cannot be straightened actively or passively. It is thus a chronic loss of joint motion due to structural changes in muscle, tendons, ligaments, or skin that prevents normal movement. (Human Phenotype Ontology, HP_0009185)
facial telangiectasia: BLM, POLE, SLC2A10
  Telangiectases (small dilated blood vessels) located near the surface of the skin of the face. (Human Phenotype Ontology, HP_0007380)
portal fibrosis: ABCB4, ADK, CEP83
  Fibroblast proliferation and fiber expansion from the portal areas to the lobule. (Human Phenotype Ontology, HP_0006580)
hypohidrotic ectodermal dysplasia: EDARADD
  A monogenic disease that is characterized by malformation of ectodermal (skin, hair, teeth and sweat glands) structures including hypotrichosis (sparseness of scalp and body hair), hypohidrosis (reduced ability to sweat), and hypodontia (congenital absence of teeth). (Human Disease Ontology, DOID_14793)
renal aminoaciduria: SUCLG1
  An increased concentration of an amino acid in the urine, due to a decreased kidney functionality . (Human Phenotype Ontology, HP_0008335)

Collection: HPO Gene-Disease Associations
